GO term: 5-hydroxy-6E,8Z,11Z,14Z-icosatetraenoic acid binding
Species: Homo sapiens
Database: Gene Ontology annotations
Description: Binding to 5-hydroxy-6E,8Z,11Z,14Z-icosatetraenoic acid, a straight-chain fatty acid with twenty carbon atoms and four double bonds.
Identifier: GO:0050647
Synonyms: 5-hydroxy-6E,8Z,11Z,14Z-eicosatetraenoic acid binding
Parent terms: is a long-chain fatty acid binding; is a icosanoid binding; is a fatty acid derivative binding
Aspect: molecular function
Evidence codes: IDA direct assay

Genes annotated directly (1):
- OXER1 (oxoeicosanoid receptor 1): enables, IDA PMID:12065583
